Set: 17671232-TableS2b
Species: Homo sapiens
Database: Harmonizome dataset GeneSigDB Published Gene Signatures
Study: PMID:17671232
Link: http://genesigdb.org/genesigdb/signaturedetail.jsp?signatureId=17671232-TableS2b
Set type: PubMedID
Association: gene-PubMedID associations by PubMedID of publication reporting gene signature
Measurement: association by data aggregation

Genes (64):
ERP29, XK, CEBPA, LXN, GM2A, PTPN18, PLIN2, PRDM2, CYTIP, MPV17, DHRS3, ATP5PO, CTSS, ANXA7, LAMP5, HLA-DRA, LYZ, GYPC, PTH2R, COPS3, ST7, FUT4, UFC1, CDK14, ADRB2,
CYBA, TYROBP, EVI2B, RRAGB, HEBP1, RPS21, SLC2A1, SCCPDH, B3GALNT1, HLA-DMB, ZNF185, COXFA4, HTATIP2, DYSF, SLC31A2, SKAP2, RNF130, TLR2, RPL31, MAP2K3, CYB5R1, ASAH1, SAT1, GSTO1, COX5B,
HSD17B11, ROGDI, COMMD8, PLD1, ADRM1, GALNT11, RHBDF2, ATP6V0E1, SRGN, SP140, GSTK1, GALC, PGK1, H2BC6
